Organism: Xenopus laevis
Source: Alliance of Genome Resources disease annotations
Evidence codes: IEA electronic annotation

Associated genes (2):
- psmb4.L (proteasome subunit beta 4 L homeolog): implicated via orthology, IEA based on PSMB4 (Hsa)
- psmb4.S (proteasome subunit beta 4 S homeolog): implicated via orthology, IEA based on PSMB4 (Hsa)

Disease: proteosome-associated autoinflammatory syndrome 3
An autosomal recessive syndrome with onset in early infancy. Affected individuals present with nodular dermatitis, recurrent fever, myositis, panniculitis-induced lipodystrophy, lymphadenopathy, and dysregulation of the immune response, particularly associated with abnormal type I interferon-induced gene expression patterns. (OMIM)
Identifier: DOID:0060916
Synonyms: PRAAS3; proteosome-associated autoinflammatory syndrome 3, digenic; PSMB4-RELATED CONDITION
Parent terms: is a autosomal recessive disease; is a proteasome-associated autoinflammatory syndrome; is a digenic disease
